Organism: Homo sapiens
Source: MSigDB 2026.2.Hs, Human Phenotype Ontology

Members (33):
- DEPDC5 (DEP domain containing 5, GATOR1 subcomplex subunit)
- DNMT3A (DNA methyltransferase 3 alpha)
- MYH7 (myosin heavy chain 7)
- LDB3 (LIM domain binding 3)
- MYPN (myopalladin)
- VHL (von Hippel-Lindau tumor suppressor)
- SDHC (succinate dehydrogenase complex subunit C)
- ARSB (arylsulfatase B)
- KIF1B (kinesin family member 1B)
- DST (dystonin)
- FH (fumarate hydratase)
- EPAS1 (endothelial PAS domain protein 1)
- NF1 (neurofibromin 1)
- DLST (dihydrolipoamide S-succinyltransferase)
- PEX5 (peroxisomal biogenesis factor 5)
- MDH2 (malate dehydrogenase 2)
- SLC25A11 (solute carrier family 25 member 11)
- SDHB (succinate dehydrogenase complex iron sulfur subunit B)
- ALPK3 (alpha kinase 3)
- BANF1 (barrier to autointegration nuclear assembly factor 1)
- GAA (alpha glucosidase)
- IRF4 (interferon regulatory factor 4)
- TMEM127 (transmembrane protein 127)
- RYR1 (ryanodine receptor 1)
- SDHA (succinate dehydrogenase complex flavoprotein subunit A)
- TPM2 (tropomyosin 2)
- SDHAF2 (succinate dehydrogenase complex assembly factor 2)
- RET (ret proto-oncogene)
- SDHD (succinate dehydrogenase complex subunit D)
- TPM3 (tropomyosin 3)
- MAX (MYC associated transcriptional regulator X)
- ABCC6 (ATP binding cassette subfamily C member 6)
- NRAP (nebulin related anchoring protein)

Set: HP_SINUS_TACHYCARDIA
Sinus tachycardia. Heart rate of greater than 100 beats per minute. []
Exact source: HP:0011703
